BIOCARTA_SALMONELLA_PATHWAY
Homo sapiens, MSigDB 2026.2.Hs, BioCarta pathways

How does salmonella hijack a cell. Pathogenic Salmonella enter cells such as those of the intestinal epithelium by altering cellular cytoskeletal structure and inducing membrane ruffling of the infected cell. Salmonella is able to alter the cytoskeleton and membrane through the action of secreted bacterial Sip proteins, SopE, SopB, and SptP that are inserted into the cytosol of the infected cell. Sip proteins encoded by Salmonella are required for the action of SopE and for the invasion of epithelial cells. SipA stabilizes actin filaments, inducing membrane ruffling and perhaps focusing membrane changes where bacteria are localized to allow their entry. SipC produces a similar effect on actin filaments and cytoskeletal structure. SopE acts as an exchange factor on Rac1 and Cdc42, two GTPases in the Rho family that regulate actin cytoskeleton. The activation of Rac2 and Cdc42 by Salmonella SopE induces changes in cytoskeleton structure that allow bacterial entry into the cell. SopB is another salmonella protein that acts as an inositol polyphosphate phosphatase and also stimulates Cdc42 and Rac1. One of the cellular targets of both Cdc42 and Rac1 that affects actin structure is the Arp2/3 complex. Cdc42 and Rac1 activate Wasp, which activates Arp2/3. Activated Arp2/3 induces the formation of actin Y branches, which in combination with changes in actin caused by SipA and SipC help to form lamellipodia, and causes membrane ruffling, leading to entry of Salmonella into the affected cell. After the initial infection, cells quickly return to their normal morphology, a process that depends on the action of the bacterial protein SptP. While SopE acts as an exchange factor, SptP acts as a GTPase activating protein to inactivate Rac1 and Cdc42 once again. This inactivation of the original entry mechanism provides an example of the delicate balance between infectious organisms and their host.

Members (5):
ACTA1 CDC42 RAC1 WASF1 WASL
